FTH1
Homo sapiens, miEAA, NPInter mature

microRNAs (42):
- hsa-miR-1-3p
- hsa-miR-105-3p
- hsa-miR-1252-5p
- hsa-miR-1263
- hsa-miR-1265
- hsa-miR-1283
- hsa-miR-129-5p
- hsa-miR-1290
- hsa-miR-1298-5p
- hsa-miR-135b-5p
- hsa-miR-146a-3p
- hsa-miR-146b-3p
- hsa-miR-150-3p
- hsa-miR-186-3p
- hsa-miR-19a-3p
- hsa-miR-19b-1-5p
- hsa-miR-19b-2-5p
- hsa-miR-2052
- hsa-miR-206
- hsa-miR-212-5p
- hsa-miR-223-3p
- hsa-miR-224-3p
- hsa-miR-224-5p
- hsa-miR-3133
- hsa-miR-3165
- hsa-miR-34a-3p
- hsa-miR-34c-5p
- hsa-miR-370-3p
- hsa-miR-377-3p
- hsa-miR-4307
- hsa-miR-432-3p
- hsa-miR-449a
- hsa-miR-449b-3p
- hsa-miR-522-3p
- hsa-miR-548b-3p
- hsa-miR-548m
- hsa-miR-549a-3p
- hsa-miR-551b-3p
- hsa-miR-613
- hsa-miR-6893-3p
- hsa-miR-744-3p
- hsa-miR-941
